# establishment of meiotic spindle localization (GO:0051295)

Organism: Homo sapiens
Source: miEAA, GO Annotations indirect mature

microRNAs (55):
- hsa-miR-101-3p
- hsa-miR-1247-3p
- hsa-miR-125a-3p
- hsa-miR-1470
- hsa-miR-151a-5p
- hsa-miR-181a-5p
- hsa-miR-181b-5p
- hsa-miR-181c-5p
- hsa-miR-181d-5p
- hsa-miR-186-5p
- hsa-miR-1976
- hsa-miR-215-3p
- hsa-miR-218-5p
- hsa-miR-3123
- hsa-miR-3137
- hsa-miR-331-3p
- hsa-miR-335-5p
- hsa-miR-369-3p
- hsa-miR-371a-5p
- hsa-miR-371b-5p
- hsa-miR-372-5p
- hsa-miR-373-5p
- hsa-miR-374c-3p
- hsa-miR-374c-5p
- hsa-miR-378a-5p
- hsa-miR-3925-5p
- hsa-miR-3934-5p
- hsa-miR-3976
- hsa-miR-4262
- hsa-miR-4279
- hsa-miR-4282
- hsa-miR-4469
- hsa-miR-4662a-3p
- hsa-miR-4667-3p
- hsa-miR-4722-3p
- hsa-miR-4738-3p
- hsa-miR-484
- hsa-miR-498-5p
- hsa-miR-510-5p
- hsa-miR-5193
- hsa-miR-616-5p
- hsa-miR-655-3p
- hsa-miR-6727-3p
- hsa-miR-6747-3p
- hsa-miR-6749-3p
- hsa-miR-6777-3p
- hsa-miR-6778-3p
- hsa-miR-6790-3p
- hsa-miR-6801-3p
- hsa-miR-6810-3p
- hsa-miR-6818-3p
- hsa-miR-6821-3p
- hsa-miR-764
- hsa-miR-769-5p
- hsa-miR-99a-5p
